Organism: Mus musculus
Source: Gene Ontology annotations
Aspect: cellular component
Evidence codes: IEA electronic annotation; ISO sequence orthology; ISS sequence or structural similarity

Genes annotated directly (2):
- Cstf2: located in, ISS; IEA; ISO
- Ddx1 (DEAD box helicase 1): located in, ISS; IEA; ISO

GO term: cleavage body
A nuclear body that contains proteins involved in pre-mRNA 3'-end cleavage and polyadenylation, such as DDX1, CSTF2 and CPSFs, as well as the transcription factors TFIIE and TFIIF. Cleavage bodies are localized adjacent to Cajal bodies and are involved in mRNA3'-end processing.
Identifier: GO:0071920
Parent terms: is a nuclear body
